TBP-class protein binding (GO:0017025)
Mus musculus, miEAA, GO Annotations indirect mature

microRNAs (21):
- mmu-miR-3470a
- mmu-miR-5125
- mmu-miR-1199-5p
- mmu-miR-34b-5p
- mmu-miR-216a-5p
- mmu-miR-3085-3p
- mmu-miR-129-1-3p
- mmu-miR-3474
- mmu-miR-340-5p
- mmu-miR-3110-5p
- mmu-miR-5110
- mmu-miR-125b-1-3p
- mmu-miR-3064-5p
- mmu-miR-375-3p
- mmu-miR-9-5p
- mmu-miR-129-2-3p
- mmu-miR-3470b
- mmu-miR-124-3p
- mmu-miR-190a-5p
- mmu-miR-15a-5p
- mmu-miR-3087-3p
